Noninfiltrating Intraductal Carcinoma
Homo sapiens, DisGeNET, curated associations

UMLS: C0007124
Class: Neoplastic Process

Associated genes (5):
- HIF1A (hypoxia inducible factor 1 subunit alpha): score 0.34; CTD; 1 papers
- SLC2A1 (solute carrier family 2 member 1): score 0.34; CTD; 1 papers
- CA9 (carbonic anhydrase 9): score 0.33; CTD; 1 papers
- LDHB (lactate dehydrogenase B): score 0.30; CTD; 1 papers
- STAT5A (signal transducer and activator of transcription 5A): score 0.30; CTD; 1 papers
